GO term: O-acetyl-ADP-ribose deacetylase activity
Species: Escherichia coli K-12
Database: Gene Ontology annotations
Description: Catalysis of the reaction O-acetyl-ADP-ribose + H2O = ADP-ribose + acetate. Removes the acetyl group from either the 2'' or 3'' position of O-acetyl-ADP-ribose.
Identifier: GO:0061463
Parent terms: is a deacetylase activity; is a carboxylic ester hydrolase activity
Aspect: molecular function
Evidence codes: EXP inferred from experiment; IBA biological aspect of ancestor; IDA direct assay; IEA electronic annotation

Genes annotated directly (1):
- ymdB (2'-O-acetyl-ADP-ribose deacetylase, regulator of RNase III activity): enables, IDA PMID:21257746; EXP PMID:26481419; IEA; IBA
